ITGA3
Homo sapiens, Harmonizome dataset Pathway Commons Protein-Protein Interactions

integrin, alpha 3 (antigen CD49C, alpha 3 subunit of VLA-3 receptor). The protein encoded by this gene belongs to the family of integrins. Integrins are heterodimeric integral membrane proteins composed of an alpha chain and a beta chain, and function as cell surface adhesion molecules. This gene encodes alpha 3 subunit, which undergoes post-translational cleavage in the extracellular domain to yield disulfide-linked light and heavy chains that join with beta 1 subunit to form an integrin that interacts with many extracellular-matrix proteins. Alternatively spliced transcript variants encoding different isoforms have been identified for this gene. [provided by RefSeq, Oct 2008] (NCBI Entrez Gene Database, 3675)

Link: http://www.ncbi.nlm.nih.gov/gene/3675
Set type: interacting protein
Association: protein-protein associations from low-throughput or high-throughput protein-protein interaction data
Measurement: association by data aggregation

Genes (319):
A2M, ABO, ACP2, ACTB, ACTG1, ACTN1, ACTN4, ADAM9, ADD1, ADGRE5, ADNP, AGR2, AKT1, ANXA1, ANXA11, ANXA2, ANXA6, AP1B1, AP2A2, AP2B1, AP3D1, AP3S1, APMAP, ARF1, ARF5,
ARF6, ARHGEF10L, ARHGEF7, ASAH1, ATP1A1, ATP1B3, ATP6AP1, BIN1, BPNT1, BSG, BTD, BTN2A1, CALR, CAMK2G, CAND1, CAPZA1, CAPZB, CAV1, CD109, CD151, CD276, CD36, CD44, CD46, CD63,
CD81, CD82, CD9, CDC42, CDC42BPB, CDCP1, CDK1, CFL1, CHMP4B, CLDN3, CLIC4, CLN5, CLPTM1, CLTA, CLTC, CLU, CNN2, COBLL1, COL5A1, COLGALT1, COPB1, COPZ1, CPNE1, CRTAP, CSE1L,
CSK, CST4, CSTA, CTNNA1, CTSD, DNASE2, DNM2, DPP7, DSG1, DSTN, DTYMK, DYNC1LI1, ECE1, EGFR, EHD1, EIF3M, EMC1, EML4, ENO1, EPB41L1, EPB41L2, EPCAM, EPHA2, ERO1A, EYS,
EZR, FBN1, FBXO6, FCHO2, FEN1, FHL2, FKBP10, FKBP9, FLNA, FLNB, FLNC, FN1, FOLR1, FYN, G3BP1, GAA, GBA1, GET3, GET4, GLMP, GNS, GPA33, GUSB, HEXA, HLA-A,
HLA-B, HPS5, HSPA13, HSPD1, HYOU1, IFIT5, IGF2BP2, IGF2R, ILF3, IPO7, IQGAP1, IQGAP2, ITGA2, ITGA5, ITGA6, ITGAV, ITGB1, ITGB4, ITGB5, IWS1, KIF5B, KPNB1, KRAS, KRT1, L1CAM,
LAMA4, LAMA5, LAMC1, LAMP1, LAMP2, LDHA, LGALS1, LGALS3BP, LGALS8, LNPEP, LPCAT2, LRP8, LRRC57, LRRFIP1, M6PR, MAGED2, MAN2B1, MAP4, MAPRE1, MARCKS, MARCKSL1, MCAM, MIF, MOGS, MSN,
MUC13, MX1, MYH14, MYH9, MYL12A, MYL6, MYL6B, MYO1A, MYO1D, NAA15, NACA, NCEH1, NCSTN, NEO1, NOMO1, NPC1, NPM1, NT5E, NUP210, P3H1, P4HA1, P4HB, P4HTM, PCYOX1, PDCD10,
PDIA3, PDIA6, PHACTR4, PI4KA, PIGR, PIGS, PIGT, PIP, PITPNB, PLA2G15, PLCB3, PLEC, PLOD1, PLOD2, PLOD3, PLXNB2, PODXL2, POFUT4, PPT1, PRKDC, PRNP, PRRC1, PSAP, PTGES2, PTGFRN,
PTTG1IP, RAB11A, RAB12, RAB14, RAB15, RAB1A, RAB21, RAB5B, RAB5C, RAB6A, RAB7A, RAB8A, RABIF, RABL6, RAC1, RAC2, RACK1, RALB, RANGAP1, RAP1A, RDX, RELN, RHOB, RHOC, RHOG,
RPRD1B, RRAS, RSU1, SAMHD1, SARNP, SCARB1, SCARB2, SDCBP, SEL1L, SEPTIN11, SEPTIN2, SEPTIN7, SEPTIN9, SERPINA1, SETD3, SGSH, SIAE, SLC1A5, SLC25A11, SLC2A1, SLC2A14, SLC2A3, SLC3A2, SLC7A1, SLK,
SNX2, SPTAN1, SPTBN1, SRP14, SRP54, SRP68, SRP72, SSR1, SSRP1, STOM, STT3A, STT3B, STX3, SUMF1, SUN2, SYNGR2, TFRC, TGM2, THBS1, TIMP2, TMX3, TOMM34, TOMM70, TPBG, TPD52,
TPP1, TRAPPC3, TREML2, TRIM28, TSPAN4, TSPAN7, TSPEAR, TUBB, TUBB4A, TXNDC15, UBC, UBQLN2, VLDLR, VPS37C, VPS4B, VSNL1, WASHC2C, WASHC3, WASHC4
